Relations of Homo sapiens SCARNA8 in curated interaction databases, through Pathway Commons

SCARNA8 interacts with NAF1 (BioGRID) [PMID 16601202].